E2F4 (E2F transcription factor 4)
Homo sapiens, LncTarD

Positively regulated targets (1):
- AGAP2-AS1 (AGAP2 antisense RNA 1): Colorectal cancer, transcriptional regulation, cell proliferation(+);cell migration(+);apoptosis process(-); PMID 34838479
